ANKS1B (Homo sapiens): relations recorded in curated interaction databases

ANKS1B interacts with ANLN (BioGRID) [PMID 31586073]; APP (IntAct/BioGRID) [PMID 21832049, 31413325, 35914814]; ARHGAP26 (BioGRID) [PMID 33961781]; CASS4 (IntAct/BioGRID) [PMID 31413325, 32296183]; CD2AP (IntAct) [PMID 31413325]; COIL (IntAct) [PMID 15862129]; CREBBP (BioGRID) [PMID 32238831]; DAB2IP (BioGRID) [PMID 33961781]; EGFR (IntAct/BioGRID) [PMID 16273093]; EPHA8 (BioGRID) [PMID 20100865]; ERBB2 (IntAct/BioGRID) [PMID 16273093]; ERBB4 (IntAct/BioGRID) [PMID 16273093]; FLNC (BioGRID) [PMID 33961781]; HSF2BP (IntAct/BioGRID) [PMID 32296183]; HTR2A (IntAct/DIP/HPRD) [PMID 16537434]; ITGB1 (IntAct) [PMID 12606711]; ITGB3 (IntAct) [PMID 12606711]; ITGB7 (IntAct) [PMID 12606711]; LRP1 (BioGRID) [PMID 20205790]; LRP2 (BioGRID/HPRD) [PMID 12508107]; MCC (BioGRID) [PMID 33961781]; NCK2 (IntAct/BioGRID) [PMID 32296183]; RASAL2 (BioGRID) [PMID 33961781]; RHOA (IntAct/BioGRID) [PMID 32296183]; RIN1 (IntAct/BioGRID) [PMID 25814554, 32296183].
ANKS1B interacts with RIN2 (BioGRID) [PMID 33961781]; SHC1 (IntAct/BioGRID) [PMID 31980649]; UBC (BioGRID) [PMID 20100865]; VIRMA (BioGRID) [PMID 29507755].